skeletal muscle tissue growth
Sus scrofa, Gene Ontology annotations

The increase in size or mass of a skeletal muscle. This may be due to a change in the fiber number or size.

Identifier: GO:0048630
Parent terms: is a developmental growth; part of skeletal muscle tissue development
Aspect: biological process
Evidence codes: IEA electronic annotation

Genes annotated directly: involved in, IEA (4):
CHRNA1 CHRND DLL1 VPS54
